# BIRC7

Organism: Homo sapiens
Source: Harmonizome dataset Pathway Commons Protein-Protein Interactions
Set type: interacting protein
Association: protein-protein associations from low-throughput or high-throughput protein-protein interaction data
Measurement: association by data aggregation

baculoviral IAP repeat containing 7. This gene encodes a member of the inhibitor of apoptosis protein (IAP) family, and contains a single copy of a baculovirus IAP repeat (BIR) as well as a RING-type zinc finger domain. The BIR domain is essential for inhibitory activity and interacts with caspases, while the RING finger domain sometimes enhances antiapoptotic activity but does not inhibit apoptosis alone. Elevated levels of the encoded protein may be associated with cancer progression and play a role in chemotherapy sensitivity. Alternative splicing results in multiple transcript variants [provided by RefSeq, Jul 2013] (NCBI Entrez Gene Database, 79444)

Genes (17):
- UBE2D2 (ubiquitin conjugating enzyme E2 D2)
- CASP7 (caspase 7)
- HTRA2 (HtrA serine peptidase 2)
- BIRC2 (baculoviral IAP repeat containing 2)
- XAF1 (XIAP associated factor 1)
- UBC (ubiquitin C)
- UBE2E1 (ubiquitin conjugating enzyme E2 E1)
- UBE2D3 (ubiquitin conjugating enzyme E2 D3)
- UBE2I (ubiquitin conjugating enzyme E2 I)
- RPS27A (ribosomal protein S27a)
- UBE2K (ubiquitin conjugating enzyme E2 K)
- CASP3 (caspase 3)
- UBE2D1 (ubiquitin conjugating enzyme E2 D1)
- RAF1 (Raf-1 proto-oncogene, serine/threonine kinase)
- CASP9 (caspase 9)
- XIAP (X-linked inhibitor of apoptosis)
- DIABLO (diablo IAP-binding mitochondrial protein)

Link: http://www.ncbi.nlm.nih.gov/gene/79444
